# primary ciliary dyskinesia 7

Organism: Mus musculus
Source: Rat Genome Database disease ontology annotations
Evidence codes: IAGP association of genotype and phenotype; ISO sequence orthology

A primary ciliary dyskinesia that is characterized by autosomal recessive inheritance with chronic respiratory infections, chronic sinusitis, recurrent bronchitis, and pneumonia beginning in infancy or early childhood and has material basis in mutation in the DNAH11 gene on chromosome 7p21.

Genes annotated directly (2):
- Dnah11 (dynein, axonemal, heavy chain 11): IAGP from MouseDO; ISO from CTD; ISO from OMIM; 1 more
- Dnah1 (dynein, axonemal, heavy chain 1): ISO from ClinVar PMID:25741868

Identifier: DOID:0110605
Synonyms: CILD7; DNAH11-RELATED CONDITION; primary ciliary dyskinesia 7 with or without situs inversus
Parent terms: is a primary ciliary dyskinesia
